GO term: beta-catenin-TCF complex
Species: Gallus gallus
Database: Gene Ontology annotations
Description: A protein complex that contains beta-catenin and a member of the T-cell factor (TCF)/lymphoid enhancer binding factor (LEF) family of transcription factors.
Identifier: GO:1990907
Parent terms: is a RNA polymerase II transcription regulator complex
Child terms with annotated genes: beta-catenin-TCF7L2 complex (3)
Aspect: cellular component
Evidence codes: IBA biological aspect of ancestor; IEA electronic annotation

Genes annotated directly (3):
- BCL9 (BCL9 transcription coactivator): part of, IBA; IEA
- BCL9L (BCL9 like): part of, IBA; IEA
- PYGO2 (pygopus family PHD finger 2): part of, IBA; IEA

Genes annotated directly: part of, IEA (4):
- TLE1 (transducin like enhancer of split 1)
- TLE3 (transducin like enhancer of split 3)
- A0A8V0YCN1
- CTNNB1 (catenin beta 1)

Genes annotated directly: part of, IBA (4):
- TCF7L1 (transcription factor 7 like 1)
- TCF7 (transcription factor 7)
- PYGO1 (pygopus family PHD finger 1)
- TCF7L2 (transcription factor 7-like 2 (T-cell specific, HMG-box))
